cAMP biosynthetic process (GO:0006171)
Drosophila melanogaster, FlyEnrichr library GO Biological Process GeneRIF

Set type: genes linked to the term through PubMed papers that mention both

Genes (10):
- Burs (Bursicon)
- chico (chico)
- Cirl (Calcium-independent receptor for alpha-latrotoxin)
- dnc (dunce)
- Dop1R2 (Dopamine 1-like receptor 2)
- hang (hangover)
- Octalpha2R (alpha2-adrenergic-like octopamine receptor)
- rut (rutabaga)
- Syn (Synapsin)
- wnd (wallenda)
